Transcription factor: PBX2 (PBX homeobox 2)
Species: Homo sapiens
Database: ChEA3 tissue library, heart
Content: genes co-expressed with the factor in samples of this tissue

Co-expressed genes (300):
ZBTB12, BMF, SYNGAP1, CPSF1, RNF44, EFNB3, SMO, SOX12, RTL5, NONO, SSRP1, ITM2C, RPL29, ZMYM3, EFNA2, NIPSNAP1, B4GALNT4, VANGL2, MEX3A, CTPS2, ACIN1, SLC25A5, MDFI, RPL10A, LLGL2,
TGIF2, KHDRBS1, NUP62, NYNRIN, SMARCB1, EHMT2, MGAT3, TRIM24, GYG2, MYCN, ATXN7L3, EEF1G, ASPNAT, MOV10, PAK4, PNMA8A, C20orf96, UNC5CL, SSBP3, NINL, QARS, ZNF496, ACVR1B, RCOR2, COL4A5,
FOXP4, C16orf96, DNMT3A, NISCH, CPXM1, CRTC1, LRFN1, GGA2, MATCAP1, CAMSAP3, RPL18, WDR6, GPR173, PATZ1, NUP210, MACROH2A2, TMEM141, BEX1, LDB1, PJA1, CCAR2, HDGF, ZNF48, PI4KAP2, SLC25A6,
IGSF3, IGF2BP2, EIF3L, PRMT6, HEPH, STRA6, SF3A2, SDK1, EIF2S3, RPS17, OGDHL, COL26A1, BCL9, IGDCC4, POLDIP3, FAM171A2, DOT1L, PRRC2A, EMID1, HMGN1, APEX1, PRR36, TCF3, ATXN7L3B, PABPN1,
UBA1, QPRT, AMHR2, CYP2C8, TUBB, MAGEL2, ERBB3, TSPYL3, RPS2, SETDB1, BLMH, ERF, HNRNPUL1, PRR5, CDC42BPG, CACHD1, SEPTIN9, CCDC183, SEMA4C, SNRNP200, USP11, TRIM28, LIG1, LLGL1, RTKN,
NLGN3, DCAF7, KIRREL2, CLSTN3, CADM4, PCDHA2, CA11, SLC35F3, PRR12, FGFR3, RABL6, MIR1915HG, GAPDHP21, DLG4, PLEKHH1, CUL7, CACNA1H, LRRC61, DLG3, FOXRED2, HAPLN4, ATAT1, REC8, KDM1A, ZNF512B,
FGD1, MARK4, PCDHA11, PYGO2, SPMIP5, SLC5A6, SMARCA1, IGLON5, NELFA, VWA5A, TOMM20, MDK, BRSK1, KHSRP, MCM7, PHF13, DNM1, FUS, IST1, EFTUD2, TENM3, LMNB1, PLCXD1, HNRNPC, PAQR6,
ZNF74, NME4, PCGF2, NOL4L, CHERP, TEKT2, TEAD2, NRM, FBXL19, ZNF618, HNRNPA3, GABBR1, CDH3, RPS7, GTF2H4, PRXL2B, CGNL1, MARCKSL1, SEPTIN8, ERH, DKKL1, EVL, RPS18, KIFC1, FAM171A1,
PLCG1, TYMS, RPL12, RPS24, PAFAH1B3, AUTS2, WNT5A, PCDHB2, EIF4H, ASXL1, HNRNPK, STK26, MSL1, PCBP1, COL18A1, GGT1, DHRS13, CPSF7, PCDHA8, EDC3, HDAC2, ARMCX6, FXYD6, MAGEF1, PRKCZ,
SLC35E2B, GPRIN2, NTF4, PRPF19, PCED1A, RNPS1, CFDP1, ANP32A, STRN4, PCDHA10, FAAH, TTYH3, SLC25A13, PLAGL2, HSPD1, PTOV1, TAF15, MCM2, PARD6G, HNRNPL, ZNF740, CBX1, SSC4D, GPRC5C, ZFP36L1,
SF1, LINGO1, CERS1, SORD, KRT19, RPL18A, CNPY3, CMTM4, XKR8, ARHGAP39, RPL24, CACNA2D2, EEF2, BTF3, HS6ST2, GDF1, HAND2, PAGR1, ARMCX2, RPS8, FBL, RPS12, AGPAT1, JPT2, KIF12,
ALDH7A1, CCT8, ASGR1, NOLC1, SACK1H, GTF3C2, RPL27, EFS, RP11-22B23.1, DSG2, KCTD15, TMEM9, NT5DC2, EFNA4, FBXO17, CRACD, KRT8, FBXO46, CCDC97, FOXO6, PRMT5, LMNB2, HMGB3, PSD, GMNN
